# PDK4

Organism: Homo sapiens
Source: Harmonizome dataset PhosphoSitePlus Substrates of Kinases
Set type: kinase
Association: substrate-kinase associations from low-throughput or high-throughput phosphoproteomics data
Measurement: association by data aggregation

pyruvate dehydrogenase kinase, isozyme 4. This gene is a member of the PDK/BCKDK protein kinase family and encodes a mitochondrial protein with a histidine kinase domain. This protein is located in the matrix of the mitrochondria and inhibits the pyruvate dehydrogenase complex by phosphorylating one of its subunits, thereby contributing to the regulation of glucose metabolism. Expression of this gene is regulated by glucocorticoids, retinoic acid and insulin. [provided by RefSeq, Jul 2008] (NCBI Entrez Gene Database, 5166)

Genes (2):
PDHA2 PDHA1

Link: http://www.ncbi.nlm.nih.gov/gene/5166
